# Acrodysostosis

Organism: Homo sapiens
Source: Orphanet rare diseases and associated genes

An acromelic dysplasia that is characterized by severe brachydactyly, peripheral dysostosis with facial dysostosis, nasal hypoplasia, and developmental delay.

Associated genes (2):
- PRKAR1A (protein kinase cAMP-dependent type I regulatory subunit alpha): disease-causing germline mutation(s) (gain of function), PMID:21651393 PMID:22464250 PMID:22464252
- PDE4D (phosphodiesterase 4D): disease-causing germline mutation(s), PMID:22464250 PMID:22464252

Identifier: ORPHA:950
Parent terms: is a Acromelic dysplasia; is a Mandibulofacial dysostosis; is a Multiple congenital anomalies/dysmorphic syndrome-intellectual disability; is a Genetic multiple congenital anomalies/dysmorphic syndrome-intellectual disability
